Gene set: PMC4392874-13075 2015 590 MOESM4 ESM.xlsx-Down-regulated DE genes-Gene Symbol
Species: Homo sapiens
Database: Enrichr library Rummagene signatures
Study: PMC4392874
Set type: gene sets mined from supplementary tables of open-access papers
Resource: https://rummagene.com/

Labelled down (607):
MAP3K4, SMC3, DDHD1, TTC3, CCDC14, CASP5, MSL3, HTATSF1, SOCS3, TXNIP, USP24, CCT5, TCF7L2, CSNK2A3, DOCK11, WDR75, HSP90AA1, TRAK2, CDC5L, DHFR, EOLA1, ABCA5, SLC38A1, GBP5, RAB11FIP4,
ANP32A, FKBP1A, HSP90AA4P, NDST1, MED6, DCAF7, TMF1, ARSK, CACHD1, RPS16, GGA1, LONRF3, TFAM, SRSF1, MACO1, ARMH1, MED14, MCOLN2, PCID2, PKP4, RPL5, CIRBP, RAB21, RPS6KB1, ARFGEF1,
PRDM2, KRAS, PTPN22, DDAH2, NRDE2, WDFY1, ENSA, ALG9, SCAF4, ZC3H11B, PRKAB2, PSMD7, PPM1F, DST, C1QBP, FAR1, ZNF644, PPWD1, OSBP, SDHC, FAS, NRDC, SEPSECS, TMEM129, HECTD4,
TMEM259, COX17, AKAP13, GSPT1, DNAJA4, CEP350, SMURF1, PYHIN1, CISD3, CBX5, BRD1, ANKRD28, FEZ2, RAB40C, ARMC8, ZNF326, GPCPD1, NAAA, SLX4IP, SREK1, CCDC186, SLFN13, AFF4, ANKRD10, NMT1,
AHCTF1, PNN, UBR5, WDR33, EEF1D, INTS10, SAMD4B, SS18, KLHL5, SAMHD1, PPA2, ZUP1, MLLT10, CLIP4, PPM1B, PWP1, USP36, SF3B1, TNRC6B, MYSM1, CCDC50, MDN1, PPP2R5E, RBM25, ARID2,
EIF4A2, SDHAF4, SGO2, UQCC3, DHFR2, PTPN4, ANKRD11, SLC9A8, ATF6, BTBD7, PHF10, ERO1B, KLF9, FBXO3, FYRD1, VPS13A, USP16, CACUL1, SPEN, COIL, ZNF292, TAF3, BCLAF3, ZMYM6, SRSF2,
PDCD4, NDUFB4, AMY1C, BTG2, GATD1, TRIM25, FBXO32, FAM76B, DHX9, THUMPD3, FUS, LYRM7, RAP2A, TGIF1, TET2, SEC31A, NDUFB8, DLG1, ADAT2, TMEM250, SOX4, CFAP44, PABPN1, DENND4A, RBM26,
METTL16, SPTBN1, GOPC, ADHFE1, QSER1, TYW5, UNKL, ATP2A2, AMY2B, TPP1, SPAG9, JMJD1C, JAK1, PLPBP, MASTL, EXOC3, HNRNPA3, TMEM165, MZT2A, FAM91A1, ANAPC16, CD47, TNFRSF10C, RICTOR, PHF20L1,
PIK3C2A, HMGCS1, HNRNPA1, PRKAA1, KLHL24, LCOR, BRI3BP, TRAPPC5, TRIM59, ZDHHC1, NR4A3, FASN, CERT1, CPSF2, ZC3H11A, SMARCC1, NASP, TSC22D1, DIP2A, HDLBP, CCND2, ESF1, MICOS13, NCOA3, MBD4,
FKBP11, DCAF8, CTRL, DBR1, RCOR3, ORMDL1, RSF1, YBEY, CEP57, FUBP3, MYBL1, MGA, ATG10, FNBP4, PATL2, GSAP, FUBP1, AMY1A, GXYLT1, UHRF2, LIAS, GRPEL1, ENTPD4, ZNF830, CNOT2,
ZNF451, HIKESHI, KHNYN, TTC17, OSBPL11, SRSF4, ZNF800, CXCL5, DDX42, CHMP4B, EZR, DDX24, HERC3, PHTF1, RC3H2, CPM, WBP1L, CENATAC, MATCAP1, TMEM242, ZNF383, MAP3K2, ARFGEF2, ARHGAP19, M6PR,
CEP95, MDH2, MSL1, TNFRSF10B, MFHAS1, ATG2A, RNASEH1, ZC3H7A, LYAR, CAST, CALR, HNRNPA1L3, BBX, APOBEC3G, HNRNPH1, KLHL28, DNAJC3, PNISR, UGCG, SLFN11, PGAP1, CLK4, ERC1, AHCYL1, H2BC5,
TSPAN14, ATOSA, ATP11B, RORA, PHB1, GORAB, SLC6A16, LPP, TNRC6C, CEP164, CREB1, OGA, NUMA1, NAF1, SNX5, TRIM52, PIK3R1, TNPO1, STYX, ZAP70, PCMTD1, TRAPPC10, AMY2A, PCGF5, USP47,
XXYLT1, PFDN6, MATR3, TMEM181, PKN2, EXOSC6, BRD10, PDE8A, CLTA, NDUFAF2, NR2C2, TAF9B, TIAL1, ZFP36L2, SUPV3L1, G2E3, FBXO9, DDX50, TRIM33, TNRC6A, VIM, ERMN, YTHDC2, SLC11A2, MRPL43,
DNAJC2, SLC7A6OS, AGFG1, FBXL19, ATAD2B, CHD2, ASXL1, DNTTIP1, OSBPL3, TOMM5, ZFP91, RPL37AP8, YARS1, LUC7L2, SUN2, MECP2, PAFAH1B1, TTC7A, ASCC3, FRYL, TMEM50B, CSNK2A1, OSBPL8, RPL37A, HM13,
FNIP1, EIF3A, LARP1B, USP1, TNIK, ORMDL3, REV1, WASL, DICER1, GRSF1, ASAP1, ZNF275, UBR1, KIF16B, SAMD9L, RPUSD2, VPS13B, RHOQ, CCDC82, LYSMD3, SKI, HLA-DQA1, PACSIN1, RFLNB, RAB3GAP2,
TRA2A, RAB11FIP3, SF3B6, PLEKHA2, APOBEC3H, PRMT9, CSNK1A1, HECTD1, SLC25A36, DFFA, WAC, KLF12, KLF7, MAPK8, ANKRD13C, CCNI, ZMAT3, LUC7L, TMEM218, DNAH1, KLHL22, PCNP, CASP4, RAB12, ALPK1,
EME2, PABPC3, PHF1, UGP2, CHMP4BP1, SOS2, MNDA, MEAF6, LDAH, ARIH1, TTC5, CHD6, CELF6, ALDH6A1, DCUN1D1, GNL1, ATAD2, ZMYM2, LMO7, PALLD, CLK1, PNRC2, FBXO45, ZMAT1, HNRNPD,
KRCC1, PEBP1, RESF1, HLA-DQA2, PEX26, AGO1, SP110, NLRC5, GIMAP1, MZT2B, IFI44, SAPCD1, KIZ, CLASP2, SMAP2, FEM1C, NAA25, ANKRD17, RPRD1A, ATL2, NR4A2, UTP23, HAUS6, DCAF5, RPAIN,
MYCBP, CEP120, BCLAF1, PCYOX1, EOLA2, HIC2, MCTP2, SART3, CALM1, WDR48, REV3L, ADAM10, ZYG11B, PELI1, PPP2R3C, DNPH1, TK2, APOBEC3F, PSMD5, RANBP2, ZNF512B, ANAPC4, TAF1B, TMEM43, LMNB2,
CUL3, POU2F1, SMIM8, NUP58, SLC8A1, PPIL4, PPM1J, PPARD, BPTF, KRIT1, LSM10, IL11RA, HDDC3, NAP1L1, FNBP1, CXCL6, UFL1, MED1, MOB3C, FYB1, TTBK2, CCNL1, RIMKLB, MAN2A1, RNASEH2C,
NUP160, DDI2, PTPMT1, APOBEC3B, PRPS2, APOOL, PCNX1, KMT2E, IL6ST, NIPAL3, KAT6A, DNAJC30, PRKACA, NDUFAF5, ARHGEF7, YTHDF3, STAG1, ZNF638, RETREG3, CLEC2D, HERC4, PGS1, KLHDC3, RIF1, AREG,
MRPS31, GEN1, EPM2AIP1, IFRD1, XRN1, OFD1, ACOX1, FKBP1C, APOBEC3D, ZC3H18, PABPC1, ST3GAL1, TMEM39A, PHF3, LYRM4, FOSL2, ANO9, STAC3, EPG5, AMY1B, NSD3, INO80D, TAF10, GPALPP1, ANKRD12,
RFX7, CHD1, HNRNPA1L2, KMT2A, PHIP, HACD3, SELENOO, ZNF609, STK4, NBEAL2, CAAP1, ZKSCAN1, ZNF106, SMCHD1, UBXN7, PCYT1A, UBA6, TMEM41B, AP1G1, ANP32CP, SGSM2, AKAP9, PDE4B, TCF12, TBC1D23,
AGO2, HNRNPDL, TNFRSF10A, HFE, PTP4A1, SLC35A3, TNFRSF10D
